microRNA set: NONMMUG024455
Species: Mus musculus
Database: miEAA, NPInter mature

microRNAs (2):
mmu-miR-365-3p, mmu-miR-6339
